# cation

Organism: Homo sapiens
Source: Harmonizome dataset GeneRIF Biological Term Annotations
Set type: biological term
Association: gene-biological term associations from literature-supported statements describing functions of genes
Measurement: association by literature curation

Genes (100):
- AKT1 (AKT serine/threonine kinase 1)
- ANO6 (anoctamin 6)
- ANTXR2 (ANTXR cell adhesion molecule 2)
- APP (amyloid beta precursor protein)
- ASIC3 (acid sensing ion channel subunit 3)
- ATP13A2 (ATPase cation transporting 13A2)
- ATP1A1 (ATPase Na+/K+ transporting subunit alpha 1)
- ATP2A2 (ATPase sarcoplasmic/endoplasmic reticulum Ca2+ transporting 2)
- CACNA1H (calcium voltage-gated channel subunit alpha1 H)
- CACNA1S (calcium voltage-gated channel subunit alpha1 S)
- CHAC1 (ChaC glutathione specific gamma-glutamylcyclotransferase 1)
- CLDN10 (claudin 10)
- CLDN2 (claudin 2)
- CNGB3 (cyclic nucleotide gated channel subunit beta 3)
- F2 (coagulation factor II, thrombin)
- GCG (glucagon)
- GPRC6A (G protein-coupled receptor class C group 6 member A)
- GRIA2 (glutamate ionotropic receptor AMPA type subunit 2)
- GYPA (glycophorin A (MNS blood group))
- HBE1 (hemoglobin subunit epsilon 1)
- HNF1A (HNF1 homeobox A)
- HRH2 (histamine receptor H2)
- IGF2R (insulin like growth factor 2 receptor)
- IGFBP1 (insulin like growth factor binding protein 1)
- IL13 (interleukin 13)
- INS (insulin)
- ITGAM (integrin subunit alpha M)
- ITGB2 (integrin subunit beta 2)
- KCNJ5 (potassium inwardly rectifying channel subfamily J member 5)
- KCNMA1 (potassium calcium-activated channel subfamily M alpha 1)
- MCOLN1 (mucolipin TRP cation channel 1)
- MGAT5 (alpha-1,6-mannosylglycoprotein 6-beta-N-acetylglucosaminyltransferase)
- MTOR (mechanistic target of rapamycin kinase)
- NEWENTRY
- ORAI1 (ORAI calcium release-activated calcium modulator 1)
- OXSR1 (oxidative stress responsive kinase 1)
- P2RX3 (purinergic receptor P2X 3)
- P2RX4 (purinergic receptor P2X 4)
- P2RX7 (purinergic receptor P2X 7)
- PECAM1 (platelet and endothelial cell adhesion molecule 1)
- PGR (progesterone receptor)
- PIEZO1 (piezo type mechanosensitive ion channel component 1 (Er blood group))
- PIK3CA (phosphatidylinositol-4,5-bisphosphate 3-kinase catalytic subunit alpha)
- PKD1 (polycystin 1, transient receptor potential channel interacting)
- PKD1L2 (polycystin 1 like 2 (gene/pseudogene))
- PKD1L3 (polycystin 1 like 3, transient receptor potential channel interacting)
- PKD2 (polycystin 2, transient receptor potential cation channel)
- PLN (phospholamban)
- POLI (DNA polymerase iota)
- PRKCD (protein kinase C delta)
- PRKG1 (protein kinase cGMP-dependent 1)
- RNASE3 (ribonuclease A family member 3)
- RNF24 (ring finger protein 24)
- RPE65 (retinoid isomerohydrolase RPE65)
- SCN4A (sodium voltage-gated channel alpha subunit 4)
- SIGMAR1 (sigma receptor chaperone 1)
- SLC13A2 (solute carrier family 13 member 2)
- SLC1A1 (solute carrier family 1 member 1)
- SLC22A1 (solute carrier family 22 member 1)
- SLC22A16 (solute carrier family 22 member 16)
- SLC22A2 (solute carrier family 22 member 2)
- SLC22A3 (solute carrier family 22 member 3)
- SLC22A4 (solute carrier family 22 member 4)
- SLC22A5 (solute carrier family 22 member 5)
- SLC24A2 (solute carrier family 24 member 2)
- SLC28A1 (solute carrier family 28 member 1)
- SLC28A2 (solute carrier family 28 member 2)
- SLC28A3 (solute carrier family 28 member 3)
- SLC29A4 (solute carrier family 29 member 4)
- SLC2A1 (solute carrier family 2 member 1)
- SLC30A1 (solute carrier family 30 member 1)
- SLC39A4 (solute carrier family 39 member 4)
- SLC47A1 (solute carrier family 47 member 1)
- SLC4A1 (solute carrier family 4 member 1 (Diego blood group))
- SLC6A1 (solute carrier family 6 member 1)
- SLC8A1 (solute carrier family 8 member A1)
- SLC9A1 (solute carrier family 9 member A1)
- SNTA1 (syntrophin alpha 1)
- STIM1 (stromal interaction molecule 1)
- STK39 (serine/threonine kinase 39)
- TPPP (tubulin polymerization promoting protein)
- TRPC1 (transient receptor potential cation channel subfamily C member 1)
- TRPC3 (transient receptor potential cation channel subfamily C member 3)
- TRPC5 (transient receptor potential cation channel subfamily C member 5)
- TRPC6 (transient receptor potential cation channel subfamily C member 6)
- TRPC7 (transient receptor potential cation channel subfamily C member 7)
- TRPM2 (transient receptor potential cation channel subfamily M member 2)
- TRPM3 (transient receptor potential cation channel subfamily M member 3)
- TRPM4 (transient receptor potential cation channel subfamily M member 4)
- TRPM5 (transient receptor potential cation channel subfamily M member 5)
- TRPM6 (transient receptor potential cation channel subfamily M member 6)
- TRPM7 (transient receptor potential cation channel subfamily M member 7)
- TRPM8 (transient receptor potential cation channel subfamily M member 8)
- TRPV1 (transient receptor potential cation channel subfamily V member 1)
- TRPV2 (transient receptor potential cation channel subfamily V member 2)
- TRPV3 (transient receptor potential cation channel subfamily V member 3)
- TRPV4 (transient receptor potential cation channel subfamily V member 4)
- TRPV5 (transient receptor potential cation channel subfamily V member 5)
- VCAM1 (vascular cell adhesion molecule 1)
- VEGFA (vascular endothelial growth factor A)
